Organism: Homo sapiens
Source: Harmonizome dataset JASPAR Predicted Transcription Factor Targets
Set type: transcription factor
Association: target gene-transcription factor associations predicted using known transcription factor binding site motifs
Measurement: association by computational motif search

Genes (1382):
AANAT ABCA13 ABCG1 ABHD16A ABL2 ABLIM1 ABLIM3 ABRACL ABTB3 ACLY ACMSD ACTA2 ACTMAP ACTN4 ACTR3C ACY1 ACYP1 ADA2 ADAM18 ADAM28 ADAMDEC1 ADAMTSL4 ADAP2 ADGRE2 ADGRG5
ADH7 ADM2 ADO ADTRP AFG3L2 AGRP AGTPBP1 AHI1 AHSG AIP AIRE AK3 AKAP12 AKAP13 AKAP4 ALCAM ALDH7A1 ALG2 ALG6 ALKBH5 ALKBH7 ALPL ALPP AMIGO2 AMMECR1
ANAPC16 ANAPC7 ANGPT1 ANK3 ANKAR ANKFY1 ANKMY1 ANKRD1 ANKRD44 ANKRD46 ANKRD53 AP3D1 AP3S1 AP3S2 AP4B1 AP5M1 APOA5 APOBEC1 APOC2 ARHGAP24 ARHGAP6 ARHGAP9 ARHGEF18 ARL14 ARL16
ARPIN ARPIN-AP3S2 ARSG ARSL ASB10 ASB11 ASB5 ASCC2 ASGR1 ATG13 ATG16L2 ATG9B ATP1A4 ATP2C2 ATP6V0D2 AZIN2 B3GALNT2 B3GALT1 B3GNT5 B4GALT5 BANF2 BARD1 BBC3 BBOX1 BBS2
BCL9L BCS1L BDKRB1 BDP1 BEND6 BEST1 BEX5 BFAR BHLHA15 BIRC6 BLTP2 BMP10 BMP15 BMP8A BOK BRPF1 BRSK1 BSDC1 BSN BTBD18 BTBD19 BTN3A2 C10orf88 C11orf16 C11orf58
C11orf86 C15orf62 C16orf46 C16orf54 C19orf18 C19orf53 C1S C2CD4D C4BPB C5orf22 C8orf74 CA12 CA13 CA5B CA9 CACNG1 CALB2 CALCOCO2 CAPN2 CAPN7 CARD16 CARS1 CASP14 CASP7 CASP8
CBFA2T2 CBL CBR3 CBX2 CCDC110 CCDC12 CCDC149 CCDC152 CCDC60 CCDC63 CCIN CCL15 CCL26 CCL27 CCL5 CCM2 CCNDBP1 CCR4 CCR7 CCRL2 CD101 CD109 CD14 CD1D CD226
CD247 CD320 CD34 CD36 CD3G CD59 CD93 CDC27 CDC42EP2 CDH17 CDH26 CDHR2 CDHR3 CDK16 CDKN2D CDKN3 CDRT4 CEACAM19 CELF1 CELF2 CENPM CEP112 CEP164 CER1 CFAP221
CFAP46 CFAP68 CFAP90 CFHR3 CFLAR CGGBP1 CHD1L CHIT1 CHLSN CHP1 CHRNA6 CHRNA9 CHRNB1 CHST14 CHST8 CILP CIMAP2 CIMIP1 CLCA2 CLCN5 CLCNKB CLDN2 CLDN3 CLDND2 CLEC12A
CLEC17A CLEC6A CLEC7A CLTRN CMKLR1 CMTM8 CNN1 CNOT6 CNR1 CNST COG2 COIL COL25A1 COL6A1 COL8A1 COL9A2 COMMD6 COMT COPRS COPS3 COPS6 COPS8 COQ8B COTL1 COX19
COX6A1 CPEB3 CPM CPNE8 CRACDL CREM CRISP1 CRKL CROCC CRTAC1 CRTAP CRYBA2 CRYGS CRYL1 CRYM CSDC2 CSDE1 CSE1L CSF1 CSHL1 CSRP3 CSTL1 CTNNBIP1 CTRB1 CTSE
CTSF CTSK CTSO CTSW CTU1 CUTA CUZD1 CYC1 CYFIP1 CYP11A1 CYP27A1 CYP2C9 CYTH4 CYTIP DAG1 DAND5 DAPP1 DBF4B DBNDD2 DCHS2 DCLK1 DCLRE1B DCLRE1C DCTN3 DDR2
DDX27 DDX39B DDX3X DEDD DEFB110 DEGS2 DENND6A DERA DGCR6 DHPS DHTKD1 DHX36 DIPK1B DIRAS1 DISC1 DKC1 DKK4 DLC1 DLEU7 DLGAP4 DMAC1 DMBX1 DNAH1 DNAH12 DNAH2
DNAJC11 DNAJC15 DNAJC19 DNAJC2 DNASE1L1 DNASE2B DOC2A DOCK6 DOCK7 DOCK8 DOK3 DOK5 DPF1 DPH3P1 DPP4 DPPA4 DPYD DSC2 DSCR4 DTHD1 DTNA DUS1L DUSP14 DUSP23 DYNC1H1
DYNC2LI1 DYNLT2B DYNLT4 ECSIT ECT2 EDDM3A EFCAB13 EFCAB5 EGF EHD2 EIF1AX EIF3G EIF3L EIF4E EIF5 EIF5AL1 ELF3 ELF4 ELF5 ELL ELOF1 EML3 EMP1 ENDOU ENSA
ENTREP1 EPB41 EPC2 EPHA3 EPHA5 EPN2 ERG28 ERI1 ERICH5 ESM1 ETNPPL ETS2 EVI5 EXOG F2 F3 FABP3 FAM111B FAM149A FAM163A FAM181A FAM216B FAM219B FAM25A FAM9A
FAT2 FBLIM1 FBLN1 FBLN2 FBP1 FBRS FBXL4 FBXO15 FBXO42 FBXO44 FBXO5 FCGBP FCGR1A FCGR3A FCHO1 FCHO2 FCRL4 FECH FGB FGF1 FGF13 FGG FHIP1A FKBP1A FKBP2
FKBP8 FLACC1 FLAD1 FLI1 FLNC FN3KRP FNDC9 FOXD4L1 FOXD4L3 FOXJ3 FSCN3 FTHL17 FUCA1 FUCA2 FUNDC2 FUT2 FXYD2 G0S2 GABARAPL1 GABBR2 GAK GALK1 GAN GAPDH GCA
GCLM GCNT1 GFM1 GGA3 GHRH GINS1 GIT1 GJA4 GJB5 GK GLDC GLIPR1L2 GLRX3 GMCL1 GNA11 GNAI3 GNAS GNB5 GNG12 GNL3L GNPTAB GNRH1 GNRHR GPAA1 GPC6
GPD1L GPD2 GPHRA GPHRB GPI GPKOW GPR149 GPR174 GPR179 GPR183 GPR34 GPR37L1 GPR61 GPR87 GPRC5C GPX4 GRIK5 GRIPAP1 GRM4 GRPR GRSF1 GSPT1 GSTA4 GSTK1 GSTO2
GTF2H1 GTF2IRD1 GTPBP2 GTPBP4 GYG2 H4C16 HAUS1 HAUS4 HAUS6 HAVCR1 HAVCR2 HBQ1 HCAR1 HCP5 HDAC3 HDHD5 HEMK2 HEPH HHIPL2 HIPK1 HLA-E HMHB1 HNF4A HOXA11 HPCAL4
HPGD HPS1 HPX HRH1 HS3ST5 HSPA14 HSPA5 HSPB3 HTN1 HTN3 HTR3A HTR7 HYCC2 IBSP IDO1 IER3IP1 IFI6 IFNG IFNK IFRD1 IFT88 IGF1 IGFL3 IGLL5 IKBKG
IKZF3 IL11 IL12RB1 IL20RB IL21 IL21R IL27 IL2RA IL3 IL31RA IL32 IL36B IL6 IL9 INF2 INMT INO80B INPP5E INSL3 INSM1 INTS1 INTS13 INTU IP6K2 IPO11
IPPK IQCF1 IQCF2 IQCN IRAK1 IRGC ISX ITGA2 ITGAD ITGB4 ITIH4 ITPKC IVD JAML JPT1 KANK1 KANK3 KAT8 KAZN KBTBD6 KCNAB1 KCNE1 KCNJ15 KCNK10 KCNK4
KCNN3 KCNN4 KCTD20 KDF1 KEAP1 KIF18A KIF22 KIF24 KIF7 KIF9 KIR2DL4 KLC1 KLHDC4 KLHL41 KLHL6 KLK14 KRT13 KRT75 KRT8 KRTAP11-1 KRTAP22-2 KRTAP27-1 KRTAP3-2 KRTAP4-2 KRTAP4-4
KRTAP4-5 KRTAP6-3 KRTAP9-2 KRTAP9-3 KRTAP9-4 KRTAP9-8 KRTAP9-9 KSR1 LAMA3 LAMB3 LARP1 LARP1B LARP4B LBR LCE2C LCNL1 LDHA LDHAL6A LGALS12 LGALS8 LIF LIG4 LILRA5 LILRB5 LIMA1
LIMK2 LINC01588 LINC02902 LINC02909 LIPA LIPJ LIPM LMAN1L LMAN2 LMAN2L LMBR1L LMO7 LMTK2 LNX1 LOC286238 LOC391322 LRRC28 LRRC43 LRRC58 LRRC71 LRRC74A LRRN3 LSM14A LTV1 LUM
LURAP1 LURAP1L LY6G6C LY6K LYG2 LYRM9 LYZL4 MAB21L4 MAGEA2B MAGEB18 MAGEE2 MAGOH MAL2 MALT1 MAMLD1 MAP1LC3B2 MAP3K10 MAP3K7CL MAPK13 MAPK14 MARK1 MBLAC1 MCM9 MDC1 MED12
MED25 MED4 MEFV MEI1 METTL17 MFAP2 MFSD1 MFSD12 MGAM MGAT1 MGP MICALL1 MICU1 MID1 MINDY1 MIOX MITF MKKS MKS1 MLH1 MLKL MMP19 MMP20 MMP9 MORN2
MOSPD3 MPDZ MPIG6B MPO MR1 MRAP2 MRC1 MRGPRF MRGPRX1 MRPL21 MRPS11 MRPS30 MS4A5 MS4A8 MSANTD3 MSMO1 MSRB1 MSTO1 MT2A MT4 MTA3 MTHFD2L MTMR12 MTMR2 MTRES1
MXD3 MYADM MYBPC1 MYBPH MYBPHL MYG1 MYL1 MYL2 MYO1A MYO1B MYO6 N4BP3 NAA15 NAA16 NAGA NAGPA NBL1 NCAPH2 NCEH1 NCF1 NCOA3 NCR3 NDRG2 NDUFA9 NEBL
NEDD4 NEU1 NFIA NFKBIL1 NFKBIZ NGRN NHERF1 NHERF4 NHLH2 NHSL1 NIPAL4 NIT1 NKAPD1 NLRP11 NLRP3 NME1 NME1-NME2 NME2 NMT1 NMUR2 NNMT NOLC1 NOS1 NOX5 NPB
NPC1L1 NPM1 NPRL2 NPTN NR1D1 NR2C1 NR5A2 NRK NRXN3 NTNG1 NTNG2 NTPCR NUDC NUP107 NUTM2F NXF5 NXT2 OAS2 OAS3 OASL OAZ3 OBSL1 OCRL ODAPH ODF2L
OR2H2 OR4M2 OR5B2 OR7D4 OSGIN1 OTC OTUB1 OTUB2 OVGP1 P2RY10 P3H2 PABIR3 PACSIN2 PADI1 PADI4 PAEP PAIP2B PALM2AKAP2 PAPSS2 PARN PARP10 PATL2 PBRM1 PC PCBP3
PCDH17 PCDHA2 PCDHGA11 PCDHGA2 PCMT1 PCNP PCSK6 PCYOX1L PDCD1LG2 PDCL PDE6C PDE7A PDGFD PDILT PDPK1 PDZD9 PER2 PEX1 PFKFB2 PGAP3 PGLYRP3 PGR PHACTR4 PHF24 PHF3
PHLDB3 PI4KB PIAS4 PIGK PIGO PIH1D2 PIK3R1 PIM1 PIP4K2B PIP4K2C PIP5KL1 PITPNA PIWIL3 PLA2G10 PLA2G4F PLA2G7 PLAUR PLEC PLEKHA4 PLEKHA7 PLEKHG4 PMFBP1 POMGNT2 POPDC3 POTEE
POU2AF2 PPARG PPID PPM1M PPP1R27 PPP4R1 PRAMEF15 PRAMEF9 PRDM1 PRDM11 PRKACA PRKCG PRKCI PRLR PRNP PRPF18 PRPF8 PRR5 PRR7 PRSS21 PRX PSAP PSMA4 PSMC2 PSMD9
PSPC1 PTH1R PTMS PTP4A2 PTPRD PTPRH PTPRK PTPRO PTPRR PTPRU PTTG1 PUS7 PVRIG RAB13 RAB19 RAB20 RAB27A RAB29 RAB35 RAB3B RAB3IL1 RAB3IP RAB4A RAB5IF RABEPK
RABL3 RAD54L2 RALGDS RANBP17 RASAL3 RASGRP3 RASL11A RASSF1 RASSF3 RASSF5 RASSF8 RBM12B RBM25 RBM27 RBM3 RBMX RCC1 RDH12 RDH13 RDX REG3G REG4 RELL1 RERE RFFL
RFTN2 RGL1 RGPD4 RGR RGS2 RGS3 RGS4 RGS9 RIC8B RIF1 RIMKLA RIMS1 RIN1 RIOK1 RIPOR2 RND1 RNF148 RNF43 RNLS RORA RP1 RP2 RPL23 RPL24 RPL29
RPN2 RPP21 RPS10 RPS10-NUDT3 RPS6KA4 RRM2 RRP15 RTBDN RTN1 RTN4 RTN4R RUBCNL RUNX3 S100A13 SAAL1 SACM1L SAMD3 SARDH SAXO1 SCAPER SCG3 SCGB2A2 SCML2 SCO2 SCOC
SCRT2 SDHB SDSL SEC14L4 SEC22A SEC23A SEC62 SEL1L2 SELENOT SEMA3C SEMA4A SERINC5 SERPINA3 SERPINB11 SERPINB2 SERPINE1 SERPINH1 SET SFN SFR1 SFTPC SGCB SH3BP5 SH3RF2 SHC3
SHOX2 SHTN1 SIAH2 SIGMAR1 SIN3A SIRT2 SIRT6 SLAMF9 SLC11A2 SLC12A1 SLC12A7 SLC14A1 SLC16A6 SLC19A2 SLC20A1 SLC22A10 SLC22A16 SLC24A4 SLC25A19 SLC26A1 SLC26A8 SLC2A9 SLC35E4 SLC35G2 SLC39A13
SLC3A1 SLC4A1 SLC51A SLC52A3 SLC5A11 SLC66A1 SLC6A17 SLC6A7 SLC6A9 SLC75A1 SLC7A7 SLC9A8 SLC9A9 SLC9B1 SLCO2B1 SLF2 SLFN12 SLMAP SLPI SLX1A SLX1B SMAD3 SMAP2 SMARCAL1 SMIM14
SMOC1 SMOX SMTNL1 SMYD3 SMYD5 SNRPA SNTN SNX10 SNX16 SNX29 SNX3 SNX30 SNX5 SOCS4 SOCS7 SORBS2 SORD SOWAHA SPACA1 SPACA7 SPAG7 SPAG9 SPATA2 SPATA31D3 SPATA45
SPATC1L SPEM2 SPINK13 SPINK4 SPINK6 SPINK9 SPRR2A SPRR2D SPRR3 SPZ1 SQSTM1 SRRM5 SSU72 STARD8 STAT5B STATH STEAP2 STEEP1 STK11IP STK24 STK25 STK40 STMN4 STN1 STRA6
SUGP2 SUMF2 SUN1 SUN2 SURF6 SUV39H1 SYBU SYDE1 SYS1 SYT12 SYTL1 SZT2 TACC2 TACSTD2 TAF5L TAFAZZIN TALDO1 TAS2R3 TBATA TBCA TCEAL1 TCHHL1 TCTN1 TECPR2 TEKT3
TENT5B TENT5D TFPI2 TGFBR2 TGFBR3 TGIF1 TGM1 TGM3 THEMIS2 THOC1 THOC6 THSD7A TIAM2 TICAM1 TIGAR TINAG TJAP1 TLR6 TM2D1 TM4SF19 TMC5 TMCO2 TMEFF1 TMEM102 TMEM106C
TMEM130 TMEM134 TMEM135 TMEM156 TMEM168 TMEM175 TMEM212 TMEM233 TMEM234 TMEM237 TMEM242 TMEM39B TMEM40 TMEM41B TMEM54 TMEM80 TMEM91 TMPRSS11BNL TMPRSS15 TMT1B TMX4 TNFAIP8 TNFRSF10A TNIP3 TNNI3
TNRC6C TNXB TOP3B TP53AIP1 TP53TG5 TP63 TPM3 TPO TPSD1 TRAF1 TRAT1 TREH TREM1 TRIM16L TRIM34 TRIM38 TRIM54 TRIM7 TRIM9 TRMT2B TRPC4AP TRPV1 TSEN15 TSPAN10 TSPAN15
TSPAN2 TSSK6 TTBK1 TTC12 TTC23 TTC9B TTK TTR TUBB3 TUFM TVP23A TYROBP UBA2 UBA52 UBALD2 UBE2B UBE2E1 UBE2I UBE2K UBE2L6 UBE3A UFSP2 UGT2A3 UGT2B11 UGT2B15
UGT2B17 UGT2B28 UGT2B4 UGT2B7 UHMK1 UPP2 USO1 USP14 UTP3 UTS2 UXT VAMP4 VASP VAV1 VCAM1 VCX2 VCX3B VEPH1 VIM VIT VN1R1 VN1R2 VNN2 VPS25 VPS4B
VPS8 VSX2 VWA3A VWA8 WDFY3 WDR13 WDR3 WDR49 WDR93 WNT3 WWOX XAGE2 XAGE3 XKRY XKRYP7 XPO6 XYLT1 YAE1 YOD1 YPEL1 YTHDF2 YTHDF3 YWHAG ZAP70 ZBED8
ZBTB20 ZBTB32 ZBTB40 ZBTB46 ZBTB47 ZC2HC1C ZC3H15 ZC4H2 ZCRB1 ZDHHC16 ZFAND4 ZFAT ZFYVE1 ZGRF1 ZMYND15 ZMYND19 ZNF10 ZNF133 ZNF134 ZNF138 ZNF19 ZNF215 ZNF253 ZNF286A ZNF286B
ZNF334 ZNF335 ZNF365 ZNF384 ZNF441 ZNF483 ZNF485 ZNF486 ZNF507 ZNF564 ZNF587 ZNF597 ZNF605 ZNF613 ZNF614 ZNF621 ZNF668 ZNF683 ZNF689 ZNF704 ZNF740 ZNF789 ZNF790 ZNF827 ZNF862
ZNF92 ZNRF2 ZP4 ZPBP2 ZPLD1 ZXDB ZYX

Set: FOS
FBJ murine osteosarcoma viral oncogene homolog. The Fos gene family consists of 4 members: FOS, FOSB, FOSL1, and FOSL2. These genes encode leucine zipper proteins that can dimerize with proteins of the JUN family, thereby forming the transcription factor complex AP-1. As such, the FOS proteins have been implicated as regulators of cell proliferation, differentiation, and transformation. In some cases, expression of the FOS gene has also been associated with apoptotic cell death. [provided by RefSeq, Jul 2008] (NCBI Entrez Gene Database, 2353)
Link: http://www.ncbi.nlm.nih.gov/gene/2353
